# TORC1 signaling

Organism: Danio rerio
Source: Gene Ontology annotations
Aspect: biological process
Evidence codes: IBA biological aspect of ancestor; IEA electronic annotation

A series of intracellular molecular signals mediated by TORC1; TOR (target of rapamycin) in complex with at least Raptor (regulatory-associated protein of TOR), or orthologs of, and other signaling components.

Genes annotated directly (1):
- rptor (regulatory associated protein of MTOR, complex 1): involved in, IBA; IEA

Genes annotated directly: involved in, IBA (7):
rps6ka2, rps6ka3a, rps6ka3b, rps6ka4, rps6ka5, rps6kal, rps6kb1a

Identifier: GO:0038202
Synonyms: TORC1 signal transduction
Parent terms: is a TOR signaling
